Constitutive Signaling by AKT1 E17K in Cancer
Homo sapiens, miEAA, miRPathDB Reactome mature

microRNAs (47):
hsa-miR-203a-5p, hsa-miR-184, hsa-miR-3927-5p, hsa-miR-4643, hsa-miR-125a-5p, hsa-let-7c-5p, hsa-miR-208b-3p, hsa-miR-4527, hsa-miR-4281, hsa-miR-223-3p, hsa-miR-221-3p, hsa-miR-29b-3p, hsa-miR-519e-3p, hsa-miR-4700-3p, hsa-miR-1185-1-3p, hsa-let-7a-3p, hsa-miR-196a-5p, hsa-miR-651-3p, hsa-miR-200c-3p, hsa-miR-196b-5p, hsa-miR-29a-3p, hsa-miR-200b-3p, hsa-miR-744-5p, hsa-miR-515-3p, hsa-miR-1185-2-3p,
hsa-let-7f-2-3p, hsa-miR-182-5p, hsa-miR-708-5p, hsa-miR-6841-5p, hsa-miR-6503-5p, hsa-miR-126-3p, hsa-miR-143-3p, hsa-miR-656-3p, hsa-let-7b-3p, hsa-miR-148a-5p, hsa-miR-96-5p, hsa-miR-376c-3p, hsa-miR-499a-5p, hsa-miR-185-5p, hsa-miR-29c-3p, hsa-miR-208a-3p, hsa-miR-222-3p, hsa-miR-654-3p, hsa-miR-582-5p, hsa-miR-5696, hsa-miR-98-3p, hsa-let-7f-1-3p
